Set: intra-golgi vesicle-mediated transport
Species: Homo sapiens
Database: Harmonizome dataset GO Biological Process Annotations 2015
Description: The directed movement of substances within the Golgi, mediated by small transport vesicles. These either fuse with the cis-Golgi or with each other to form the membrane stacks known as the cis-Golgi reticulum (network). (Gene Ontology, GO_0006891)
Link: http://amigo.geneontology.org/amigo/term/GO:0006891
Set type: biological process

Genes (40):
COG1 COG2 COG3 COG5 COG6 COPB1 COPB2 COPE COPG2 COPZ1 GABARAPL2 GCC1 GCC2 GOLGA1 GOLGA3 GOLGA4 GOSR1 GOSR2 NAPA NAPG NSF OPTN PACS1 RAB33B RAB41
RAB6A RAB6B RAB6C RGPD1 RGPD2 RGPD3 RGPD4 RGPD8 SORL1 STX16 SYS1 TRAPPC10 TRIP11 VTI1A VTI1B
